Organism: Mus musculus
Source: DIANA-TarBase v9

Targets supported by HITS-CLIP (1):
Lamp1

microRNA: mmu-miR-7665-5p
